Organism: Homo sapiens
Source: miEAA, GO Annotations indirect mature

microRNAs (177):
hsa-let-7e-5p, hsa-miR-1-3p, hsa-miR-100-3p, hsa-miR-103a-3p, hsa-miR-106a-3p, hsa-miR-107, hsa-miR-10a-3p, hsa-miR-10b-3p, hsa-miR-1181, hsa-miR-1208, hsa-miR-122-5p, hsa-miR-122b-3p, hsa-miR-1250-3p, hsa-miR-1256, hsa-miR-126-3p, hsa-miR-1275, hsa-miR-128-3p, hsa-miR-1296-3p, hsa-miR-1321, hsa-miR-140-5p, hsa-miR-145-5p, hsa-miR-146a-5p, hsa-miR-15a-5p, hsa-miR-15b-5p, hsa-miR-16-5p,
hsa-miR-1827, hsa-miR-192-5p, hsa-miR-195-5p, hsa-miR-21-3p, hsa-miR-21-5p, hsa-miR-215-5p, hsa-miR-218-5p, hsa-miR-223-5p, hsa-miR-2276-5p, hsa-miR-26b-5p, hsa-miR-302c-5p, hsa-miR-31-5p, hsa-miR-3170, hsa-miR-320a-3p, hsa-miR-338-3p, hsa-miR-339-5p, hsa-miR-340-5p, hsa-miR-342-5p, hsa-miR-34a-5p, hsa-miR-34b-3p, hsa-miR-34c-5p, hsa-miR-3611, hsa-miR-3650, hsa-miR-3679-3p, hsa-miR-371a-5p,
hsa-miR-374b-3p, hsa-miR-374c-3p, hsa-miR-375-3p, hsa-miR-3925-3p, hsa-miR-423-5p, hsa-miR-424-5p, hsa-miR-4260, hsa-miR-4271, hsa-miR-4289, hsa-miR-429, hsa-miR-4310, hsa-miR-4428, hsa-miR-4433a-3p, hsa-miR-4433b-3p, hsa-miR-4446-5p, hsa-miR-4447, hsa-miR-4455, hsa-miR-4464, hsa-miR-4472, hsa-miR-4481, hsa-miR-4482-3p, hsa-miR-450a-2-3p, hsa-miR-450b-5p, hsa-miR-4510, hsa-miR-4524a-5p,
hsa-miR-4524b-5p, hsa-miR-4525, hsa-miR-4530, hsa-miR-4533, hsa-miR-4643, hsa-miR-4649-3p, hsa-miR-4651, hsa-miR-4659a-5p, hsa-miR-4659b-5p, hsa-miR-466, hsa-miR-4664-5p, hsa-miR-4665-5p, hsa-miR-4711-5p, hsa-miR-4723-5p, hsa-miR-4725-3p, hsa-miR-4739, hsa-miR-4745-5p, hsa-miR-4747-5p, hsa-miR-4748, hsa-miR-4756-5p, hsa-miR-4776-3p, hsa-miR-4779, hsa-miR-4789-3p, hsa-miR-495-3p, hsa-miR-497-5p,
hsa-miR-5007-3p, hsa-miR-5010-5p, hsa-miR-503-5p, hsa-miR-505-3p, hsa-miR-5196-5p, hsa-miR-522-3p, hsa-miR-541-3p, hsa-miR-548aa, hsa-miR-548ac, hsa-miR-548ap-3p, hsa-miR-548as-3p, hsa-miR-548b-3p, hsa-miR-548bb-3p, hsa-miR-548d-3p, hsa-miR-548e-5p, hsa-miR-548h-3p, hsa-miR-548t-3p, hsa-miR-548z, hsa-miR-552-5p, hsa-miR-5572, hsa-miR-5584-3p, hsa-miR-5590-5p, hsa-miR-561-3p, hsa-miR-5688, hsa-miR-5698,
hsa-miR-570-3p, hsa-miR-574-5p, hsa-miR-607, hsa-miR-608, hsa-miR-6127, hsa-miR-6129, hsa-miR-6130, hsa-miR-6132, hsa-miR-6133, hsa-miR-622, hsa-miR-625-5p, hsa-miR-638, hsa-miR-642a-5p, hsa-miR-646, hsa-miR-6510-5p, hsa-miR-6512-3p, hsa-miR-654-5p, hsa-miR-665, hsa-miR-6720-5p, hsa-miR-6737-5p, hsa-miR-6740-5p, hsa-miR-6747-5p, hsa-miR-6748-3p, hsa-miR-6758-5p, hsa-miR-6769a-5p,
hsa-miR-6769b-5p, hsa-miR-6780b-5p, hsa-miR-6783-5p, hsa-miR-6793-3p, hsa-miR-6812-5p, hsa-miR-6819-5p, hsa-miR-6825-5p, hsa-miR-6836-5p, hsa-miR-6838-5p, hsa-miR-6855-5p, hsa-miR-6867-5p, hsa-miR-6870-5p, hsa-miR-6873-5p, hsa-miR-6892-3p, hsa-miR-7-1-3p, hsa-miR-7-2-3p, hsa-miR-7106-5p, hsa-miR-7111-5p, hsa-miR-7112-3p, hsa-miR-7157-5p, hsa-miR-7159-3p, hsa-miR-744-5p, hsa-miR-765, hsa-miR-766-3p, hsa-miR-891b,
hsa-miR-92a-2-5p, hsa-miR-95-5p

microRNA set: pituitary gland development (GO:0021983)
